Organism: Mus musculus
Source: Enrichr library MGI Mammalian Phenotype Level 4 2024
Set type: genes associated with a phenotype
Resource: http://www.informatics.jax.org/

Genes (14):
Ccdc62, Gopc, Brd7, Mkrn2, Rxrb, Best1, Slc72a1, Fads2, Tmf1, Sgms1, Slc9a8, AU040320, Cfap65, Golga2

Gene list: Absent Acrosome MP:0008839
